Organism: Caenorhabditis elegans
Source: Gene Ontology annotations
Aspect: biological process
Evidence codes: IBA biological aspect of ancestor; IDA direct assay

Genes annotated directly (4):
- nac-3 (Sodium-dependent high-affinity dicarboxylate transporter 3): involved in, IDA PMID:12480943; IDA PMID:14678010; IBA
- nac-2 (Sodium-dependent high-affinity dicarboxylate transporter 2): involved in, IDA PMID:14678010; IBA
- B0285.6 (putative transporter B0285.6): involved in, IBA
- nac-1 (Sodium-dependent low-affinity dicarboxylate transporter 1): involved in, IDA PMID:12480943; IDA PMID:14678010; IBA

Further genes annotated to more specific terms (1):
slc-25A10

GO term: succinate transport
The directed movement of succinate, the dianion of ethane dicarboxylic acid, into, out of or within a cell, or between cells, by means of some agent such as a transporter or pore.
Identifier: GO:0015744
Parent terms: is a C4-dicarboxylate transport
Child terms with annotated genes: succinate transmembrane transport (5)
